Organism: Schizosaccharomyces pombe
Source: Gene Ontology annotations
Aspect: biological process
Further genes annotated only to more specific terms: 462
Evidence codes: IEA electronic annotation

Genes annotated directly (2):
- clp1 (Cdc14 family protein phosphatase Clp1): involved in, IEA
- sre1 (transcription factor Sre1): involved in, IEA

GO term: cellular response to stress
Any process that results in a change in state or activity of a cell (in terms of movement, secretion, enzyme production, gene expression, etc.) as a result of a stimulus indicating the organism is under stress. The stress is usually, but not necessarily, exogenous (e.g. temperature, humidity, ionizing radiation).
Identifier: GO:0033554
Parent terms: is a response to stress; is a cellular response to stimulus
Child terms with annotated genes: DNA damage response (261); cellular response to starvation (44); regulation of mRNA stability involved in response to stress (3); stress-activated protein kinase signaling cascade (6); cellular response to heat (11); response to endoplasmic reticulum stress (53); cellular response to topologically incorrect protein (34); regulation of translation in response to stress (9); cellular response to chemical stress (55); cellular detoxification of nitrogen compound (4); cellular response to hypoxia (4); cellular response to sterol depletion (16); stress-induced homeostatically regulated protein degradation pathway (2); integrated stress response signaling (4)
